Organism: Homo sapiens
Source: Human Reference Atlas ASCT+B tables
Organ: thymus
References: https://doi.org/10.1126/science.aay3224; https://doi.org/10.1172/JCI11734; https://doi.org/10.1038/cti.2015.21

Gene markers (10):
- ALDH2 (aldehyde dehydrogenase 2 family member)
- CD1C (CD1c molecule)
- CLEC10A (C-type lectin domain containing 10A)
- CTSH (cathepsin H)
- GSN (gelsolin)
- HAL-DQB1
- HLA-DQA1 (major histocompatibility complex, class II, DQ alpha 1)
- JAML (junction adhesion molecule like)
- LGALS2 (galectin 2)
- MNDA (myeloid cell nuclear differentiation antigen)

Protein markers (9):
- CD83+
- SIRPa+
- CD11c+
- CD11b+
- CD45RA(lo)
- XCR1-
- CD141-
- CD33(hi)
- CD4+

Cell type: conventional dendritic cell 2, thymus
Located in: corticomedullary boundary of thymus; medulla of thymus
